Organism: Xenopus laevis
Source: Gene Ontology annotations
Aspect: molecular function
Evidence codes: IEA electronic annotation

Genes annotated directly (1):
- amdhd1.L (amidohydrolase domain containing 1 L homeolog): enables, IEA

GO term: imidazolonepropionase activity
Catalysis of the reaction: (S)-3-(4-oxo-4,5-dihydro-1H-imidazol-5-yl)propanoic acid + H2O = N-formimidoyl-L-glutamate + H+.
Identifier: GO:0050480
Parent terms: is a hydrolase activity, acting on carbon-nitrogen (but not peptide) bonds, in cyclic amides
